microRNA set: RP11-526P5.2
Species: Homo sapiens
Database: miEAA, NPInter mature

microRNAs (1):
hsa-miR-182-3p
